Phenotype: abnormal motor coordination/balance
Species: Mus musculus
Database: Mouse Genome Informatics, Mammalian Phenotype annotations of single-gene genotypes
Description: altered ability of an animal to maintain skillful and effective interaction of movements or maintenance of equilibrium
Identifier: MP:0001516
Parent terms: is a abnormal motor capabilities/coordination/movement
Child terms with annotated genes: ataxia (295); jumpy (6); impaired coordination (521); impaired swimming (96); impaired balance (145); abnormal placing response (14); athetotic walking movements (6); abnormal righting response (206); dysmetria (3); enhanced coordination (34); jerky movement (27)
Further genes annotated only to more specific terms: 853

Genes whose perturbation gives this phenotype (125):
- Cldn12 (claudin 12): Cldn12<tm1.1(KOMP)Vlcg>/Cldn12<tm1.1(KOMP)Vlcg> PMID:31511021
- Tlr4 (toll-like receptor 4): Tlr4<Lps-d>/Tlr4<Lps-d> PMID:17403033
- Slc12a2 (solute carrier family 12, member 2): Slc12a2<tm1Dlp>/Slc12a2<tm1Dlp> PMID:10369265; Slc12a2<tm1Ges>/Slc12a2<tm1Ges> PMID:10480906
- Zdhhc13 (zinc finger, DHHC domain containing 13): Zdhhc13<Gt(AC0492)Wtsi>/Zdhhc13<Gt(AC0492)Wtsi> PMID:23077216
- Slc20a2 (solute carrier family 20, member 2): Slc20a2<tm1b(EUCOMM)Wtsi>/Slc20a2<+>
- Lpin1 (lipin 1): Lpin1<fld>/Lpin1<fld> PMID:2722772
- Tnf (tumor necrosis factor): Tnf<tm1Ljo>/Tnf<tm1Ljo> PMID:10411942
- Cntnap2 (contactin associated protein-like 2): Cntnap2<tm1Pele>/Cntnap2<tm1Pele> PMID:21962519
- Abcd2 (ATP-binding cassette, sub-family D member 2): Abcd2<tm1Apuj>/Abcd2<tm1Apuj> PMID:16223892
- Fzr1 (fizzy and cell division cycle 20 related 1): Fzr1<tm1.1Mama>/Fzr1<+> PMID:18552834
- Dab1 (disabled 1): Dab1<scm-3J>/Dab1<scm-3J>; Dab1<scm>/Dab1<scm> PMID:8875886; Dab1<scm-5J>/Dab1<scm-5J>
- Kcnn2 (potassium intermediate/small conductance calcium-activated channel, subfamily N, member 2): Kcnn2<fri>/Kcnn2<fri> PMID:11442353
- Gnaq (guanine nucleotide binding protein, alpha q polypeptide): Gnaq<tm2.1Soff>/Gnaq<tm2.1Soff> PMID:11689889
- Cdh4 (cadherin 4): Cdh4<tm1b(EUCOMM)Wtsi>/Cdh4<tm1b(EUCOMM)Wtsi>
- Pcdh15 (protocadherin 15): Pcdh15<em1Zma>/Pcdh15<em1Zma> PMID:34751129
- Vwa1 (von Willebrand factor A domain containing 1): Vwa1<tm1Jfba>/Vwa1<tm1Jfba> PMID:19279005
- Kcna1 (potassium voltage-gated channel, shaker-related subfamily, member 1): Kcna1<tm1Jmay>/Kcna1<+> PMID:12612586
- Abca2 (ATP-binding cassette, sub-family A member 2): Abca2<tm1Kdt>/Abca2<tm1Kdt> PMID:17060448
- Thpr: Thpr/Thpr<+>
- Pitpna (phosphatidylinositol transfer protein, alpha): Pitpna<vb>/Pitpna<vb> PMID:7139332
- Wnt1 (WNT family member 1): Wnt1<tm1Mrc>/Wnt1<tm1Mrc> PMID:2202907
- Ntf3 (neurotrophin 3): Ntf3<tm1(Bdnf)Tes>/Ntf3<tm1(Bdnf)Tes> PMID:11684666; Ntf3<tm1.1Eafx>/Ntf3<tm1.1Eafx> PMID:24068045
- Bdnf (brain derived neurotrophic factor): Bdnf<tm1Gdy>/Bdnf<tm1Gdy> PMID:7746324
- Bhlhe22 (basic helix-loop-helix family, member e22): Bhlhe22<tm1Meg>/Bhlhe22<tm1Meg> PMID:22284184
- Adgrg6 (adhesion G protein-coupled receptor G6): Adgrg6<em1Jlp>/Adgrg6<em1Jlp> PMID:34767447
- Ddhd2 (DDHD domain containing 2): Ddhd2<tm1Crv>/Ddhd2<tm1Crv> PMID:25267624
- Reln (reelin): Reln<rl-od>/Reln<rl-od> PMID:12399118
- Atp13a2 (ATPase type 13A2): Atp13a2<tm1Pjsch>/Atp13a2<tm1Pjsch> PMID:23393156
- Grm5 (glutamate receptor, metabotropic 5): Grm5<tm1Dgen>/Grm5<tm1Dgen>
- Hgs (HGF-regulated tyrosine kinase substrate): Hgs<tn>/Hgs<tn> PMID:6024256
- Psap (prosaposin): Psap<tm1Juma>/Psap<tm1Juma> PMID:15345707
- Abl2 (ABL proto-oncogene 2, non-receptor tyrosine kinase): Abl2<tm1Ajk>/Abl2<tm1Ajk> PMID:9883720
- Pou4f3 (POU domain, class 4, transcription factor 3): Pou4f3<tm1Rsd>/Pou4f3<tm1Rsd> PMID:8637595
- Mplkip (M-phase specific PLK1 intereacting protein): Mplkip<em2Nimo>/Mplkip<em2Nimo> PMID:37369199
- Syn3 (synapsin III): Syn3<tm1.1(KOMP)Vlcg>/Syn3<tm1.1(KOMP)Vlcg>
- Cers5 (ceramide synthase 5): Cers5<tm2b(KOMP)Mbp>/Cers5<tm2b(KOMP)Mbp>
- Myo1h (myosin 1H): Myo1h<tm1b(KOMP)Wtsi>/Myo1h<+>
- Nlgn3 (neuroligin 3): Nlgn3<tm1.1Htz>/Y PMID:19360662; Nlgn3<tm1Rhn>/Y PMID:22983708
- Dst (dystonin): Dst<dt-J>/Dst<dt-J> PMID:16087202; Dst<dt-J>/Dst<dt-J>; Dst<dt-39J>/Dst<dt-39J>
- Agtpbp1 (ATP/GTP binding protein 1): Agtpbp1<pcd-2J>/Agtpbp1<pcd-2J> PMID:11884758
- Atp6v0a4 (ATPase, H+ transporting, lysosomal V0 subunit A4): Atp6v0a4<tm1.1Fekf>/Atp6v0a4<tm1.1Fekf> PMID:22872862
- Atp2b2 (ATPase, Ca++ transporting, plasma membrane 2): Atp2b2<dfw-3J>/Atp2b2<dfw-3J>; Atp2b2<wri>/Atp2b2<wri>; Atp2b2<dfw-i5>/Atp2b2<dfw-i5> PMID:23792079
- Pitx3 (paired-like homeodomain transcription factor 3): Pitx3<tm1.1(KOMP)Vlcg>/Pitx3<tm1.1(KOMP)Vlcg>
- Dlgap4 (DLG associated protein 4): Dlgap4<Gt(XH723)Byg>/Dlgap4<Gt(XH723)Byg> PMID:30664629
- Cacna2d2 (calcium channel, voltage-dependent, alpha 2/delta subunit 2): Cacna2d2<du-3J>/Cacna2d2<du-3J>
- Col1a1 (collagen, type I, alpha 1): Col1a1<M1Jrt>/Col1a1<+> PMID:24443344
- Lrrk2 (leucine-rich repeat kinase 2): Lrrk2<tm1.1Hlme>/Lrrk2<+> PMID:25836420
- Lynx1 (Ly6/neurotoxin 1): Lynx1<tm1Htz>/Lynx1<tm1Htz> PMID:16950157
- Pitrm1 (pitrilysin metallepetidase 1): Pitrm1<tm1a(KOMP)Wtsi>/Pitrm1<+> PMID:26697887
- Ighmbp2 (immunoglobulin mu DNA binding protein 2): Ighmbp2<em1Cx>/Ighmbp2<em1Cx> PMID:36413117; Ighmbp2<em5Cx>/Ighmbp2<em5Cx> PMID:36413117
- eqlb: eqlb/eqlb PMID:16972005
- Ltn1 (listerin E3 ubiquitin protein ligase 1): Ltn1<lister>/Ltn1<lister> PMID:19196968
- Grid2 (glutamate receptor, ionotropic, delta 2): Grid2<tm1Mim>/Grid2<tm1Mim> PMID:7736576; Grid2<Lc>/Grid2<+> PMID:20231872; Grid2<ho>/Grid2<ho> PMID:7914819; 1 more
- Kif1a (kinesin family member 1A): Kif1a<tm1Noh>/Kif1a<tm1Noh> PMID:9548721
- Aaas (achalasia, adrenocortical insufficiency, alacrimia): Aaas<tm1Ahue>/Aaas<tm1Ahue> PMID:16479006
- Oca2 (oculocutaneous albinism II): Oca2<p-s>/Oca2<p-s> PMID:14402638; Oca2<p-bs>/Oca2<p-bs>
- Napa (N-ethylmaleimide sensitive fusion protein attachment protein alpha): Napa<hyh>/Napa<hyh> PMID:2364541
- Vac14 (Vac14 homolog (S. cerevisiae)): Vac14<ingls>/Vac14<ingls> PMID:19037259
- Ndufs4 (NADH:ubiquinone oxidoreductase core subunit S4): Ndufs4<tm1.1Rpa>/Ndufs4<tm1.1Rpa> PMID:18396137; Ndufs4<tm1.1Rpa>/Ndufs4<tm1.1Rpa> PMID:20534480
- Kcnj6 (potassium inwardly-rectifying channel, subfamily J, member 6): Kcnj6<wv>/Kcnj6<wv>
- Plcl1 (phospholipase C-like 1): Plcl1<tm1Mh>/Plcl1<tm1Mh> PMID:11867528
- Spg7 (SPG7, paraplegin matrix AAA peptidase subunit): Spg7<tm1Eir>/Spg7<tm1Eir> PMID:14722615
- Dnajc5 (DnaJ heat shock protein family (Hsp40) member C5): Dnajc5<tm1Sud>/Dnajc5<tm1Sud> PMID:15091340
- Nrep (neuronal regeneration related protein): Nrep<tm1Wcw>/Nrep<tm1Wcw> PMID:18616608
- Maoa (monoamine oxidase A): Maoa<Tg(H2-K1-Ifnb1)8Seif>/Y PMID:7792602; Maoa<Tg(H2-K1-Ifnb1)8Seif>/? PMID:7792602
- Drd3 (dopamine receptor D3): Drd3<tm1Dac>/Drd3<tm1Dac> PMID:10884517
- Mecp2 (methyl CpG binding protein 2): Mecp2<tm1.1Bird>/Y PMID:18321865
- Hsd17b1 (hydroxysteroid (17-beta) dehydrogenase 1): Hsd17b1<tm1.1(KOMP)Vlcg>/Hsd17b1<tm1.1(KOMP)Vlcg>
- Park7 (Parkinson disease (autosomal recessive, early onset) 7): Park7<Gt(XE726)Byg>/Park7<Gt(XE726)Byg> PMID:17560790
- Pmp22 (peripheral myelin protein 22): Pmp22<Tr-J>/Pmp22<Tr-J> PMID:6681440; Pmp22<tm1Ueli>/Pmp22<+> PMID:7581450; Pmp22<Tr-3H>/Pmp22<+> PMID:12359155; 2 more
- Itga8 (integrin alpha 8): Itga8<tm1Lfr>/Itga8<tm1Lfr> PMID:10742111
- Cacna1a (calcium channel, voltage-dependent, P/Q type, alpha 1A subunit): Cacna1a<tm2.1Kewa>/Cacna1a<tm2.1Kewa> PMID:23054835; Cacna1a<tm2.1Kewa>/Cacna1a<+> PMID:23054835; Cacna1a<smrl>/Cacna1a<smrl>
- Jmjd6 (jumonji domain containing 6): Jmjd6<tm1b(EUCOMM)Wtsi>/Jmjd6<+>
- Zfp423 (zinc finger protein 423): Zfp423<tm1.2Ngc>/Zfp423<tm1.2Ngc> PMID:16943432
- Abcd1 (ATP-binding cassette, sub-family D member 1): Abcd1<tm1Kds>/Abcd1<tm1Kds> PMID:11875044
- Th (tyrosine hydroxylase): Th<tm1Rpa>/Th<tm1Rpa> PMID:7715703; Th<tm2Rpa>/Th<tm2Rpa> PMID:7715703
- Atp8a2 (ATPase, aminophospholipid transporter-like, class I, type 8A, member 2): Atp8a2<wl>/Atp8a2<wl>; Atp8a2<wl>/Atp8a2<+>; Atp8a2<wl-2J>/Atp8a2<wl-2J>
- Pgam5 (phosphoglycerate mutase family member 5): Pgam5<tm1a(EUCOMM)Wtsi>/Pgam5<tm1a(EUCOMM)Wtsi> PMID:25222142
- Atcay (ATCAY kinesin light chain interacting caytaxin): Atcay<ji-hes>/Atcay<ji-hes>; Atcay<ji-hes2J>/Atcay<ji-hes2J>
- Actb (actin, beta): Actb<tm3.1(Sirt1)Npa>/Actb<+> PMID:17877786
- Rap2b (RAP2B, member of RAS oncogene family): Rap2b<tm1.1(KOMP)Vlcg>/Rap2b<tm1.1(KOMP)Vlcg>
- Drg2 (developmentally regulated GTP binding protein 2): Drg2<tm1Jgwp>/Drg2<tm1Jgwp> PMID:26582392
- Rab3c (RAB3C, member RAS oncogene family): Rab3c<tm1b(EUCOMM)Wtsi>/Rab3c<tm1b(EUCOMM)Wtsi>
- Cntn1 (contactin 1): Cntn1<tm1Brns>/Cntn1<tm1Brns> PMID:10595523; Cntn1<m1J>/Cntn1<m1J> PMID:22242131; Cntn1<usl>/Cntn1<usl>
- Och (ochre): Och/Och
- Clp1 (CLP1, cleavage and polyadenylation factor I subunit): Clp1<tm1.1Pngr>/Clp1<tm1.1Pngr> PMID:23474986
- En2 (engrailed 2): En2<tm1Alj>/En2<tm1Alj> PMID:16935268
- Smc6 (structural maintenance of chromosomes 6): Smc6<tm1.1Arln>/Smc6<tm1.1Arln> PMID:23518413
- Araf (Araf proto-oncogene, serine/threonine kinase): Araf<tm1Mmc>/Araf<tm1Mmc> PMID:8805280; Araf<tm1Mmc>/Y PMID:8805280
- Cep43 (centrosomal protein 43): Cep43<tm1b(EUCOMM)Hmgu>/Cep43<+>
- Mgat2 (mannoside acetylglucosaminyltransferase 2): Mgat2<tm1.1Jxm>/Mgat2<tm1.1Jxm> PMID:11805078
- Atxn7 (ataxin 7): Atxn7<tm1Hzo>/Atxn7<+> PMID:22002997
- Kcnj10 (potassium inwardly-rectifying channel, subfamily J, member 10): Kcnj10<tm1Lst>/Kcnj10<tm1Lst> PMID:10908613
- Slc1a3 (solute carrier family 1 (glial high affinity glutamate transporter), member 3): Slc1a3<tm1Kta>/Slc1a3<tm1Kta> PMID:9753165
- Hprt1 (hypoxanthine phosphoribosyltransferase 1): Hprt1<b-m1>/Y PMID:3221240; Hprt1<b-m2>/Y PMID:3221240; Hprt1<tm5(Camk2a-BACE1)Geno>/Y PMID:25100603; 1 more
- Cntnap1 (contactin associated protein-like 1): Cntnap1<shm>/Cntnap1<shm> PMID:6036114; Cntnap1<shm-3J>/Cntnap1<shm-3J>; Cntnap1<shm-4J>/Cntnap1<shm-4J>; 1 more
- Chchd2 (coiled-coil-helix-coiled-coil-helix domain containing 2): Chchd2<tm1Noha>/Chchd2<tm1Noha> PMID:33631794
- Htt (huntingtin): Htt<tm2Detl>/Htt<tm2Detl> PMID:11152661; Htt<tm2Detl>/Htt<+> PMID:11152661; Htt<tm5Mem>/Htt<tm5Mem> PMID:19464370
- Chd7 (chromodomain helicase DNA binding protein 7): Chd7<Flo>/Chd7<+> PMID:15353999
- Shank3 (SH3 and multiple ankyrin repeat domains 3): Shank3<tm1.1Pfw>/Shank3<tm1.1Pfw> PMID:24259569
- Prdm8 (PR domain containing 8): Prdm8<tm1Mci>/Prdm8<tm1Mci> PMID:22284184
- Sigmar1 (sigma non-opioid intracellular receptor 1): Sigmar1<Gt(OST422756)Lex>/Sigmar1<Gt(OST422756)Lex> PMID:20167253
- gnd (generalized neuroaxonal dystrophy): gnd/gnd PMID:1634998
- Mapt (microtubule-associated protein tau): Mapt<tm1(MAPT)Vln>/Mapt<tm1(MAPT)Vln> PMID:15509565
- Kel (Kell metallo-endopeptidase): Kel<tm1Slee>/Kel<tm1Slee> PMID:19544475
- Ppt1 (palmitoyl-protein thioesterase 1): Ppt1<tm1.1Dprc>/Ppt1<tm1.1Dprc> PMID:25205113
- Scn8a (sodium channel, voltage-gated, type VIII, alpha): Scn8a<9J>/Scn8a<9J>
- Cpe (carboxypeptidase E): Cpe<tm1Yplo>/Cpe<tm1Yplo> PMID:15358678
- Cox6a1 (cytochrome c oxidase subunit 6A1): Cox6a1<tm1(KOMP)Wtsi>/Cox6a1<tm1(KOMP)Wtsi> PMID:25152455
- Kcnj15 (potassium inwardly-rectifying channel, subfamily J, member 15): Kcnj15<tm1Dgen>/Kcnj15<tm1Dgen>
- Nova1 (NOVA alternative splicing regulator 1): Nova1<tm1Rbd>/Nova1<tm1Rbd> PMID:10719891
- Pla2g6 (phospholipase A2, group VI): Pla2g6<tm1Turk>/Pla2g6<tm1Turk> PMID:18202189; Pla2g6<m1Sein>/Pla2g6<m1Sein>
- Npy6r (neuropeptide Y receptor Y6): Npy6r<tm1Dgen>/Npy6r<tm1Dgen>
- ti (tipsy): ti/ti
- Lama2 (laminin, alpha 2): Lama2<dy-2J>/Lama2<dy-2J> PMID:1301630; Lama2<dy>/Lama2<dy> PMID:1301630
- Kcnk3 (potassium channel, subfamily K, member 3): Kcnk3<tm1Sgb>/Kcnk3<tm1Sgb> PMID:16339039
- Mto1 (mitochondrial tRNA translation optimization 1): Mto1<Gt(G019A03)Wrst>/Mto1<Gt(G019A03)Wrst> PMID:25506927
- Canx (calnexin): Canx<Gt(KST286)Byg>/Canx<Gt(KST286)Byg> PMID:20400506
- Kw: Kw/Kw<+>
- Kif1b (kinesin family member 1B): Kif1b<tm1Noh>/Kif1b<+> PMID:11389829
- Mtcl1 (microtubule crosslinking factor 1): Mtcl1<Gt(AT0556)Wtsi>/Mtcl1<Gt(AT0556)Wtsi> PMID:28283581
- Pde10a (phosphodiesterase 10A): Pde10a<tm1.1Njbr>/Pde10a<tm1.1Njbr> PMID:27058446
- tmgc56: tmgc56/tmgc56 PMID:17663592
- Lmx1a (LIM homeobox transcription factor 1 alpha): Lmx1a<dr-2J>/Lmx1a<dr-2J>; Lmx1a<dr-sst>/Lmx1a<dr-sst>
- Anapc7 (anaphase promoting complex subunit 7): Anapc7<tm1.1Azbi>/Anapc7<tm1.1Azbi> PMID:34942119
